GO0005743 mitochondrial inner membrane
Mus musculus, miEAA, miRWalk GO mature

microRNAs (34):
mmu-miR-24-3p, mmu-miR-340-5p, mmu-miR-9-5p, mmu-miR-743a-3p, mmu-miR-27a-3p, mmu-miR-301b-3p, mmu-miR-26a-5p, mmu-miR-140-5p, mmu-miR-362-5p, mmu-miR-124-3p, mmu-miR-122-5p, mmu-miR-501-3p, mmu-miR-23b-3p, mmu-miR-1a-3p, mmu-miR-223-3p, mmu-miR-30e-5p, mmu-miR-206-3p, mmu-miR-181a-5p, mmu-miR-541-5p, mmu-miR-425-5p, mmu-miR-181b-5p, mmu-miR-149-5p, mmu-miR-210-3p, mmu-miR-190a-5p, mmu-miR-136-5p,
mmu-miR-17-5p, mmu-miR-133a-3p, mmu-miR-324-3p, mmu-miR-7b-5p, mmu-miR-758-3p, mmu-let-7b-5p, mmu-miR-19b-3p, mmu-miR-34b-5p, mmu-miR-15a-5p
